Set: abnormality of body weight
Species: Homo sapiens
Database: Harmonizome dataset GWASdb SNP-Phenotype Associations
Description: An abnormal increase or decrease of weight or an abnormal distribution of mass in the body. (Human Phenotype Ontology, HP_0004323)
Link: http://jjwanglab.org/gwasdb/gwasdb2/gwasdb2/go_trait/HP:0004323
Set type: phenotype
Association: gene-phenotype associations by manual GWAS curation
Measurement: genetic association by data aggregation from genome-wide association and other genetic association studies

Genes (1530):
BCHE, FTO, ABO, NUP93, CETP, ADCY5, HMGA2, APOC1, CDKAL1, F7, RSPO3, LCORL, LDLR, SH2B1, BDNF-AS, ADRB1, TBX15, SEC16B, TFAP2B, ACKR1, BDNF, LRBA, BBX, LPL, NKAIN2,
ANAPC4, PCAT4, ABI2, LIPC, CEP120, ZBTB20, NRXN3, DNM3, RAPH1, GAD2, CEP112, CENPM, SLC24A2, DUSP29, BICD1, ZPR1, LDLRAD4, SLC2A4, NPAS3, IRS2, ADAMTS9-AS2, APOA5, LPP, SLF2, USP34,
ADAMTS14, BUD13, CELSR2, GCKR, RNPEP, CDC6, ERC1, CDC7, PKHD1, GZF1, SSR3, ADRA1A, ASIC2, WLS, TBC1D22A, CNTN3, PNPT1, KCNJ9, SCFD2, NRG2, EPAS1, ASAP2, ABCC5, GIPR, KAZN,
DLG2, ATXN1, ZMIZ1, SPEF2, BNC2, MACF1, TGM1, IL1RAPL1, CTSC, DYNC2I1, ENTREP2, TBC1D31, DDO, FMN2, ZBED8, MTUS1, UNQ6494, CHN2, NFKB1, MYO18B, GIMAP7, CYP20A1, CCND3, DOCK1, LYN,
WWOX, SCOC, SH2D4A, DIPK1C, IL22RA2, HDAC4, KCNAB1, PPP1R37, TMTC1, TRPM3, MAP2K5, NBN, NR2C2, ADAM22, DNAH5, PPFIA2, CSMD1, GRID1, NBEAL1, WDR70, VWDE, PAK5, ADD1, PPP4R3B, PRKDC,
TMEM81, SIK3, CTIF, CADM4, LOC63930, PAFAH1B2, ZNF714, ACSS3, MACROD2, RBFOX3, KRT35, HECW1, ALPK1, MAL2, CFAP61, SDK1, PHACTR1, SH2D4B, POC5, SPOCK3, CCR5, CDH8, CLNS1A, DECR1, CARF,
NECTIN1, NEB, CDH13, GRIP1, GRAMD2B, EPB41, RGS6, ATP8A2, LRP1B, TLE3, MUC4, RAI14, NELL1, PIP4K2A, GNAT2, ZNF697, EYA1, TRIM66, CRBN, ABCA1, KRT33B, CTNND2, MAP3K15, GNG4, CSGALNACT1,
AGBL1, EPHX1, SIDT2, MGC27382, KRTAP16-1, MAGI2, RABGAP1L, WDR1, MPHOSPH10, NECTIN2, PLCD3, LARGE1, ICA1L, SCG3, XPNPEP1, DNAH12, ABCC13, RRBP1, EXOSC3, PARD6B, ZNRF3, CADM2, GALNTL6, WDR12, WDR17,
ANK2, ACOX3, UNC13C, PREX2, FRMD4A, CFAP20DC, PQBP1, FAM107B, PTN, ADD3, F9, FHOD3, BAG1, APPBP2, SUGP1, TELO2, VWF, LINGO2, ZNF180, ABCB11, IGDCC4, KCNMA1, PRKCH, NISCH, IZUMO1,
SYNPO2, CD36, G6PC2, PRAG1, C4orf33, ALS2CL, CHD9, GPN1, HNF1A, CPEB4, SPATA31H1, PACS1, LEPR, GUCY1A2, ETV5, CLASP1, HOXB5, RMST, GASK1A, AAMDC, ZNF512, TNNI3K, FAIM2, RABEP2, FGF21,
PAX5, KCNQ5, HS6ST3, KRT81, CERT1, LHX2, RPTOR, WHRN, LVRN, LIN28B, CDH18, BIK, RREB1, TSEN34, MATK, ZZZ3, TCOF1, HSD17B3, SPTSSB, OPALIN, ADCY9, CTSS, NCAM2, MTNR1B, PLCG1,
MBOAT7, RASGEF1A, CARD9, ARHGAP11A, COL4A1, TMEM229B, MIR99AHG, GABRB3, NCSTN, CHRNA3, GCH1, ANKRD31, MPRIP, GREB1, PCSK2, CCDC77, KLKB1, ADGRD1, MOXD1, PATJ, CDH4, ZNF446, FCER1A, MTMR9, IGF1R,
ANO10, ITGBL1, RABL3, SLC8A1, BABAM2, UGT2B7, TTF2, CLN6, HOXA-AS3, NPC1, C8orf34, AGMO, SCNN1A, MDGA2, TBCE, DLGAP1, PDGFRL, TBC1D14, CCR3, SLCO6A1, TPH2, CWC27, GPC5, GPC6, AUTS2,
BTNL2, HBBP1, TENM4, UMODL1, SOX6, OPCML, PYROXD2, RSU1, SAMD13, DCC, CAMK2A, TAFA2, FARS2, SGCZ, SEMA5A, ERBB3, LOC100129620, CACNA2D1, CAMK1D, MVB12B, CKAP2, HPS4, TTC28, LHFPL3, PCDH9,
ACMSD, ITPR1, C16orf96, LOC146513, GDAP1, RICTOR, SLC29A3, PRM1, WDPCP, LNPK, LRRN4, SSU72, DSCAM, CLEC16A, MGMT, FBXL7, MYH11, CLHC1, ANLN, TNR, SV2C, IGSF9B, SHANK2, DYNC1I1, SIPA1L1,
NOTCH4, DAPL1, SLC4A1, SLC22A23, C2CD4C, EDIL3, PLEKHS1, KMO, NAP1L1, IFI16, CEP72, PPP1R12B, SPTB, BMP2, NMNAT2, CCDC33, CHL1, CACNB2, EML6, NINJ1, SERPINA12, ARHGEF3, SEPTIN4, ICA1, PAK6,
ITPR3, TUBGCP6, TOX, RFK, PRKAG2, OSMR, PPP2R3C, TSHR, MCM8, DNAJA3, GCNT1, CCDC169, MGAT1, MAST4, SRGAP1, EPB41L4A, SCG5, RIMS4, NOX5, SLC36A4, MIPEPP3, ANKS1B, ASTN2, FUT2, EPHA6,
SRSF10, EXT1, MAML2, TSBP1, CDH12, GLRX5, AP4B1, RBFOX1, MYO3B, MBOAT1, CSAD, MAPK15, MAEA, ZC3H4, MXD3, ALLC, SHISA6, PVALB, RYR2, TENM2, TMC2, MYO10, TMEM82, RTN4R, DCTD,
PLEKHG1, FSIP1, SPAG16, PKNOX2, SNRPN, NRF1, FGGY, TMEM178A, DENND3, ARPC2, IL1RN, AATF, PKD2L1, NTM, PDE4D, BTBD8, TMEM132D, SLC39A11, WARS2, PDE8A, EXOC4, STAB1, MAGI3, FAM177A1, ZNF664, ZNF664-FAM101A,
CCR2, TRIM63, SYT1, SAMD4A, EEPD1, DMRT1, DOCK8, TRAPPC9, NUP153, SORCS2, CCDC27, PLGRKT, RPS6KB1, PKHD1L1, HMOX1, FLJ45872, ADCYAP1, MYO16, BACH2, RHPN2, WDR59, TACC2, NCKAP1L, ARHGEF10L, CRCT1,
SLC25A48, PKP2, CYP2E1, NIPSNAP3B, POM121C, COLEC12, LOC284395, KBTBD11, LRFN2, TFPT, DPP10, ESR1, CRACR2B, S100P, ANO2, PARD3, PTPN22, RSBN1, PHTF1, PEMT, SP140, EXD3, CUBN, PMS2P3, CLDN23,
EIF4E3, PARP4, HLA-DQA2, TWF2, LOC100507002, PTPRG, SDK2, PDLIM5, TUBD1, PLXND1, PIGZ, MTOR, HTR7, KIAA1958, NACC1, SORBS1, ADSS2, UBXN11, MYO15A, FBXO47, RARB, UBE3A, OTUD7B, LAYN, EHF,
EBF1, ACD, TM9SF2, SMYD3, IL1RAP, LRRFIP1, CFAP299, TCF4, FBN2, PBX4, SLC28A3, MDFIC, CPT1A, DEUP1, PDZD2, ZBTB46, NIBAN1, XDH, KLHL36, DLC1, ORC3, PPM1H, ASZ1, CBS, ANO3,
GTF2B, DPP4, LCT, RGS7, SLC35A1, WDFY4, HPS1, TFIP11, TCERG1, DARS1, DCLK1, SOS2, MYO3A, STON2, ACOT11, PTPRR, PLOD2, KLHL29, RNFT1, GCK, CREG2, PFKP, NPM2, UNC5C, LHPP,
CLYBL, RFC5, RAD51B, HDAC7, GABRB1, ARHGAP24, ACBD7, AK8, ZNF536, CRYBG2, TSC2, DPYSL5, RFTN1, CA8, CRYL1, CEP152, DSTYK, PSD3, SLMAP, PPARGC1B, ABCC9, SRL, FARP1, IFNGR2, HR,
ZNF585B, BRAT1, TPTE2P1, PANK4, TMOD1, PEPD, LMX1B, SMARCAD1, EP400, LDLRAD3, FGF14, TNRC6B, GPR151, MKLN1, SAMD4B, CAMK4, KSR2, LY86-AS1, PMS1, ABLIM1, LRRC7, FAM209B, RHOT1, CACTIN, KIF6,
EVA1A, TRAPPC12, ANKAR, ECE1, FCSK, RADIL, GALNT13, TEX35, HMBOX1, KIF1C, SLIT1, TBL2, LOC150935, CELA1, PKN3, COX15, TGFBRAP1, NDUFA8, ANKRD16, CC2D2A, EDEM3, TREX1, PI16, ELAVL4, KLHL31,
COL23A1, POLD1, PHTF2, PILRB, SP110, CADM1, IL10RA, SLC24A3, ATP12A, ALKBH5, CLIP4, ARGFX, KCNQ3, ZFAT, FRMD3, MOV10L1, LPA, B3GAT2, ILF3, ANKS1A, KCNN3, NIPBL, ADORA3, HDAC9, RNFT2,
URGCP-MRPS24, NAV2, PCF11, PRKG1, BCAS3, TMEM45B, UBTD1, MPP7, FAM110A, NALF1, TRUB2, ATP8B3, JDP2, BICC1, TPRN, PTPRD, SLC25A2, GSG1L, GCN1, CUTC, CDH2, DPT, KPNA3, E2F3, ZFHX3,
ENPP2, NRXN1, PHACTR2, IPMK, STIM2, MTUS2, BAIAP2L1, TMED9, FHDC1, NOX4, CTNNA3, TGFA, PALM2AKAP2, MRPS22, TIMP2, ETS1, KIRREL1, RASEF, NLRP8, NCEH1, LEMD2, TTLL7, DCP1B, GRIA1, SLC30A8,
UNC13A, KCNB1, RAB17, NXPH1, SQOR, SLC6A5, ECT2, SLCO3A1, DDX60L, HCN4, NAV1, PTPRN2, VSIG10, MYB, ODAD2, GRID2, LOC728323, CMTM8, SHOC1, RORA, RSBN1L, OTULINL, ILRUN, UVSSA, CCDC13,
SPECC1, DST, CNTNAP4, TICRR, HPSE2, AFAP1L1, KDM8, SCRN1, FLJ33534, PUM3, OR5T3, ZNF470, GMDS, TBXAS1, ADGRV1, METTL15, GRM8, LOC100507053, MYO1B, TCFL5, RLN3, KCNIP4, NOS1AP, CCDC69, TRPC4,
CNTNAP2, CYB561D1, DHX57, RBBP6, PLEKHG6, PLPPR5, FAM218A, CD46, CUL9, CFAP77, FYB2, BDP1, SEMA3A, SEPTIN11, LMTK1, SERPING1, CEP85, CREBBP, RARS2, HIGD1A, PNRC2, GABRA4, PRLR, RYR3, NDRG2,
MIEF1, CNTN4, ADAMTS2, IPCEF1, RP1L1, TMC1, GNAS, ECHDC1, FMO9P, PAX6, CEP164, KALRN, WWC1, DDX20, BCL2, KIF16B, BCDIN3D, RPS6KA5, ADPGK, DNAH10, PDE6C, GRK5, SYCP1, PLXDC2, FRY,
PRKAB2, MYRIP, SEC14L1, AADACL4, POLR1D, FLNC, EYA2, ITPRID1, CCSER1, MAN2A1, TNFAIP8, DAB1, MAN1A1, DPYD, TSPAN2, STARD13, IL6, CRHR1, AARS1, PLA2R1, ARHGAP42, KANK4, MARCHF1, ASIP, RNF150,
UBASH3B, ABCA4, OR7G1, MED27, EBF2, KCNJ6, SLC39A12, USH2A, BRD7, LNX1, PRICKLE2, SLC35B4, AHCY, SLC9A9, COL4A3, SH3BP5, GALNT18, ATRNL1, GRIK4, INIP, PGPEP1L, BLTP3A, SYT14, NKAIN3, INKA2,
CTNNA2, IQSEC1, STXBP6, CDHR3, AFAP1, VKORC1L1, FOXN3, PCDH7, KDM4C, UBE2J2, PANX1, MCTP1, TRIM29, OLFM1, NAALADL2, AKAP12, CDKL1, IL12A, UBE2G2, FER, USP45, ADGRB3, SARDH, SSTR2, SRPK2,
LOC100506944, GPR39, TTC23L, TBC1D1, NEBL, ITGB3, PODXL, PCNX2, CADPS, TLE1, LHFPL6, GPM6A, GLIS1, PLEKHA2, LOC339666, SPART, RNF8, TANC1, SFSWAP, PTCHD4, FYN, ZFYVE28, EXOG, NETO1, GUCY2GP,
PHLDB2, KCNJ15, MAML3, ZNF71, ZNF415, SLC25A26, NPHP3-AS1, NCKAP5L, CACNG2, FANK1, CACNA2D3, MICU3, DHX32, CSMD3, GLIPR1, SV2B, DPY19L2, PLB1, LEMD3, CDK8, IL38, XPNPEP3, MYH15, BCKDHB, DGKH,
CBFA2T3, FHIT, PACRG, MMP17, FGD3, KRT76, THOC5, VAV2, COL19A1, ACER2, SIM1, TAFA4, ALPI, TFDP1, ZBTB16, PITRM1, IMPG1, ITPR2, WFS1, RNF13, AMBP, LMO7, CYRIB, HS2ST1, BMERB1,
ST8SIA1, ING3, SDCCAG8, MED20, PBX1, MATCAP2, TKT, MAPT, SULT2B1, MTSS1, ACOD1, RBM47, ODF1, SULF1, ANKRD44, SEMA6D, PTPRM, MS4A14, ERG, TTLL5, NSUN2, TRPC7, DRC8, LOC339529, KIN,
CNGA3, MITF, TNFRSF21, SPARCL1, TXNRD1, MIDN, GFRA1, SNTB1, SMAD7, RIMS2, ANKRD53, ZDHHC21, ASB4, APOLD1, L2HGDH, NR3C2, MEGF11, PRDM2, DNAH7, KRR1, HAPSTR1, SRI, B4GALT6, FOXO6, GRIA3,
FAM13A, RNF149, LRMDA, LMTK2, GABPB1, KLF12, MCTP2, KCTD19, PLEKHG4, OSBPL3, ABTB3, PAMR1, RPL3L, DHRS12, KIF5B, RPP30, PALLD, AFF3, ACACB, INMT-MINDY4, PCP4, SLC6A6, LOC339622, ABI3BP, SAMD3,
KCTD10, PROC, SYN3, CCDC88C, IFT25, NOL4, PDE11A, KIF13B, NFATC1, FOXP1, LINC00466, TBC1D15, LRRC36, CNTN5, SMARCA2, MED11, ZFHX2, LDB2, PARD3B, LOC440704, ASCC3, AVEN, CTSD, OR51B5, ZNF521,
ITGB8, SACK1H, APBB1IP, LOC100129345, ACOT13, CYFIP1, LMX1A, LOC100128242, SLC7A2, CAMTA1, INTS9, CDKN2D, ELP4, LRRC42, BMAL1, MICOS10, AK5, MYO7B, NRG3, PLIN3, STON1, FOXP2, SNX10, GET3, TGIF1,
ECT2L, SAP30L, KAT14, PDE1C, CDA, AMPH, GRIN2B, LPAR1, ALK, CDH20, VAV3, PTPRT, KCTD15, NEO1, THRB, NRG1, DIO1, HAS3, HAGH, PLEKHG5, NT5DC4, C5orf46, DNASE2B, GCSAML, SORL1,
PNLDC1, TLE4, ALOX12B, MOB3A, KCND3, OPRM1, DGKE, SBF2, DICER1, RBBP5, TMEM108, ARHGAP8, PDYN, LOC100507175, PNPLA1, TAF15, TM4SF4, C5orf63, SNX25, PYHIN1, PIGN, DTD1, EPB41L2, ADAMTS15, KRI1,
TTLL11, SH3BGR, FAM20A, LOC100505474, ARVCF, ANKRD40CL, COL22A1, JAKMIP1, KDM3A, TMEM181, SPAG9, LOC100289495, CDH5, JAM3, NUP85, DMAC2L, CDH23, SLC14A2, RFTN2, C10orf105, PDE8B, LYST, ARHGAP22, SLC14A1, MRPS18A,
CMKLR2, SIPA1L2, ERBB4, SIRPA, RSPO2, COBL, SLC1A3, SYN2, TRAF3IP2-AS1, CHCHD5, TSPAN18, SLC39A10, ATP10A, NPTN, SOX5, PAX7, CXCR6, SUMO3, C11orf24, MEIS2, KCNN2, SPIDR, LUZP2, LILRB4, KIAA1614,
SRGAP3, PTPN5, COL13A1, EYA4, GNA14, GRM5, WDR86, ISM1, MAP3K9, FBXO32, RELCH, BTG1, LRRC32, LMBR1, LINC00299, FRRS1L, LINC01630, PROX2, TRMT9B, CELF4, MYOM3, DSCAML1, CLDN16, MRAP, NGEF,
IGSF21, LTBP1, SLC35F4, ZNF100, ELF1, VGLL4, DGLUCY, ATG7, ANTXR1, STON1-GTF2A1L, CSRNP3, OSBPL10, MYH16, TSN, SEMA3E, PSMD9, RAB28, IPO7, LDLRAD1, CFAP91, ZNF417, PRICKLE1, PYROXD1, KIF13A, CATSPERB,
ZNF610, GRHL2, UNC79, GYPC, PRKCB, PDCD6IP, SNX30, TYSND1, SMTNL2, KCNK16, DLGAP4, MMP24, ENPP5, SYNDIG1, STEAP1B, SYBU, PRKN, WRN, MATN2, CATSPERE, COL27A1, KCNB2, TOX3, RANBP3, PCSK5,
LOXHD1, LRRN2, HHAT, LINC00290, NOM1, ALDH18A1, THSD7B, TMEM245, SYNPR, STK32C, NEDD9, DTNA, DNAH6, TLR7, WASF1, SUCLG2, CDC40, IRF4, FLJ39080, ABCC4, PDCL3, GCLC, RASGEF1C, STAM2, STKLD1,
ELF3, LRRTM4, MYT1L, MTHFD1, SPATA18, NDFIP2, COL6A5, CSF1R, KIRREL3, SUGT1P3, HPD, NAALAD2, GRB10, NRP1, MSH6, RNF26, MAL, SAXO2, TRAPPC13, CEP55, TANGO2, CFAP251, KCNH7, PPP1R36, MTCL1,
ZGRF1, MCHR2, CACNB4, LINC00548, MFRP, PHACTR3, ADCY8, TGFBR1, PPM1L, LOC100505835, ENDOD1, PRKCE, DLGAP2, CA12, NR5A2, TEX14, CASZ1, NEK2, ZNF365, MS4A4A, HIP1, POGLUT1, KCNQ1, DHX38, PIGK,
SETD1B, ROBO2, IP6K3, ADGRF5, ERMP1, FXR1, DENND1A, DAB2IP, QRICH2, CD22, ANO5, SPN, RAMP1, DOCK4, PDGFD, LARP7, TRIM5, HLA-DPB1, PTPRF, TRPM1, IGFBP1, CMIP, RECQL, KDM4A, BTRC,
IQCE, AKR1C3, ADARB2, STAP1, NCOR2, EFR3B, ARHGEF7, ARID1B, TRAP1, ZNF418, SLC5A9, LOC100288866, ARHGAP15, LOC643542, HOGA1, SNX19, OCM, CCDC136, IL5RA, SLC46A2, TLN1, CLN8, TXNL4B, PICALM, CTBP2,
ZNF385B, DBNDD1, INSR, EXOC2, GTF2E2, SLC2A13, GRM3, ADCY3, PANK1, DNAJC27-AS1, CHCHD3, PGM1, DNAJC27, TOPAZ1, SPTLC3, SPRING1, VLDLR, ARHGAP10, RAP1GAP, CST5, SMAD3, C16orf46, DKK3, MAP3K21, CCDC73,
MSI2, TTLL6, PADI1, NBEA, COTL1, NFIB, CECR2, ARHGAP31, CD9, CCDC14, VWA2, TRA2A, PALD1, MYO1E, STPG2, SHROOM3, NEURL1, EPHB1, TPM2, F13A1, SH3PXD2A, CENPO, CHRM3, STK31, SCARB2,
TNC, LOC100128398, SHC4, EFCAB11, MRPL46, MRPS11, ANKRD55, NLRP5, CD200R1L, DNAH11, RAD52, RPGRIP1L, APCDD1, TTLL9, CYP39A1, ST6GAL1, KLHL12, OTOF, SLC35F1, VSX2, PLCB2, IL7R, ZNF606, LINC00303, POMC,
RERGL, PGGT1B, RABIF, VCAN, HP, SERPINB8, FSTL5, WNK1, LYPLAL1, EIF4ENIF1, CA10, POU6F2, PDE1A, TMEM163, NLRC5, ANKRD20A8P, ATXN2L, CCDC112, PDE5A, TUFM, MEP1A, FBXL17, KCNK2, SEMA6C, JPT2,
SHISA9, CACNA1E, EPRS1, NFAM1
